# cellular response to hydrostatic pressure

Organism: Homo sapiens
Source: Gene Ontology annotations
Aspect: biological process
Evidence codes: IDA direct assay; IEA electronic annotation; ISS sequence or structural similarity

Any process that results in a change in state or activity of a cell (in terms of movement, secretion, enzyme production, gene expression, etc.) as a result of a hydrostatic pressure stimulus. Hydrostatic pressure is the force acting on an object in a system where the fluid is at rest (as opposed to moving). The weight of the fluid above the object creates pressure on it.

Genes annotated directly (3):
- PLEC (plectin): involved in, IEA
- PIK3CA (phosphatidylinositol-4,5-bisphosphate 3-kinase catalytic subunit alpha): involved in, IEA; ISS PMID:30568254
- PKD2 (polycystin 2, transient receptor potential cation channel): involved in, IDA (occurs in syncytiotrophoblast cell) PMID:16025301

Identifier: GO:0071464
Synonyms: cellular response to static fluid pressure
Parent terms: is a response to hydrostatic pressure; is a cellular response to chemical stress; is a cellular response to water stimulus
